# Human rhinovirus A40 3D

Organism: Homo sapiens
Source: Enrichr library Virus-Host PPI P-HIPSTer 2020
Set type: human proteins that interact, or are predicted to interact, with a virus or viral protein
Resource: http://phipster.org/

Genes (12):
- YWHAZ (tyrosine 3-monooxygenase/tryptophan 5-monooxygenase activation protein zeta)
- H4C1 (H4 clustered histone 1)
- UBC (ubiquitin C)
- TERF2 (telomeric repeat binding factor 2)
- GRB2 (growth factor receptor bound protein 2)
- CUL3 (cullin 3)
- APP (amyloid beta precursor protein)
- CDK2 (cyclin dependent kinase 2)
- CUL1 (cullin 1)
- NPM1 (nucleophosmin 1)
- TP53 (tumor protein p53)
- STAT3 (signal transducer and activator of transcription 3)
